Organism: Homo sapiens
Source: DGIdb

Targets (7):
- KDM4E (lysine demethylase 4E): DTC
- KAT2A (lysine acetyltransferase 2A): DTC
- APEX1 (apurinic/apyrimidinic endodeoxyribonuclease 1): DTC
- FEN1 (flap structure-specific endonuclease 1): DTC
- MAPT (microtubule associated protein tau): DTC
- ALDH1A1 (aldehyde dehydrogenase 1 family member A1): DTC
- POLI (DNA polymerase iota): DTC

Compound: TRANSPLATIN
